SkeletalMuscle
Homo sapiens, Harmonizome dataset BioGPS Human Cell Type and Tissue Gene Expression Profiles

A usually voluntary muscle made up of elongated, multinucleated, transversely striated muscle fibers, having principally bony attachments. (BRENDA Tissue and Enzyme Source Ontology, BTO_0001103)

Set type: cell type or tissue
Association: gene-cell type or tissue associations by differential expression of gene across cell types and tissues
Measurement: gene expression by microarray

High expression (1640):
LRRC20, ENO3, PLA2G3, PCNT, CASQ1, TNNT1, KCNA2, ACTN3, ACTN2, SLN, ROS1, NKX6-1, KIR3DX1, DPH2, TCAP, GPR68, NRP2, HGC6.3, HTR1D, LRRC3, ANKRD53, KCNA10, APOBEC2, IFNB1, P2RX6,
PPIAL4A, GPRIN2, LMOD2, POU6F2, SPATA1, HMHB1, PIN1P1, FBP2, SLC6A11, KLHL40, KLHL41, FHL3, TNR, KRT38, ZNF7, ZSCAN2, SH3BGR, MYF6, TFAP2B, H2AJ, DUSP26, MORC1, GABRQ, OR3A1, DDX6,
JPH1, PUS3, CHRM5, CHRM2, PURG, ANKRD1, ANKRD2, OR2H1, MIR622, SLC66A1, ADRA1D, GLMN, GEMIN8, PYGM, IL37, FLNC, MYOZ1, LMCD1, AMPD1, PFKFB3, SGCD, MYL1, SPTB, SPATA6L, ATP2A1,
CLCN1, CAP2, MPL, BFSP1, MMP26, NEB, PDE4DIP, GOLGA2P5, ZNF324B, USP13, TPM3, TPM2, TMEM70, EIF4G2, CACNB1, CACNB4, RPL3L, CACNG1, RAPSN, SLC26A10P, BRS3, MYOM1, FAM86B1, PHKG1, MUSK,
LILRB5, CMYA5, UCP3, ANKEF1, RRAD, MYBPC2, MYBPC1, TNNT3, PDLIM3, RTN2, ATXN7L1, TNNI2, TNNI1, AP4S1, HTR5A, TP73, CDH7, MYL11, CEMP1, NFE2L1, RYR1, IFNA1, TUBB7P, GJA8, ZNF329,
ELAC1, AKAP5, ANGPT4, LINC01565, CLDN9, TRIM63, CRLF2, SCN4A, CKM, ICOSLG, HOXC8, CACNA1S, SIM2, MTMR8, DTX2, ZNF770, MYH13, MYOT, ZNF862, CACNG4, KIF25-AS1, TRIP10, DUSP13B, TBX10, HEYL,
TNNC2, LDB3, MYH1, MYH7, OTOF, DARS2, BMPR1B, TMOD4, SPX, RECQL5, NFIC, ABCB11, NXPH1, RIMS1, GRIK5, DOP1B, PRDM5, SLAMF7, BCL6, DHX34, IRS4, HES2, BIN1, RNF31, TEX11,
SLC18A1, BRME1, TTN, LZTS1, GBX2, VIPR2, ZNF419, TSFM, ALDOAP2, ESRRA, GOLIM4, HADHB, MRE11, BMP15, CLSPN, CNOT4, TSPY1, HOXD12, EEF1A2, OCLN, ARMC9, GNRH1, ARMC7, ATF4, PACSIN3,
GRIN2B, MTHFR, PRAMEF11, GLI2, MAGEC2, LIN28A, LOC100129648, ZNF106, ZNF442, BAZ2A, NF2, DES, COX6A2, YIPF4, MAST2, CHRNA4, GIPR, POLG, ZNF471, CSDE1, MAP2K6, ITPKC, TNFSF18, MSI1, CENPO,
IL4, MEGF8, PYGO1, CEP135, INKA2, FOXH1, PART1, GTF2I, MBD1, BTBD7, MIR1-1HG, MYH2, GNL3LP1, PVR, ELOA2, AAMDC, PTCD1, PCDHGC3, ZNF484, SLC28A3, BTNL3, TRIM31, LINC00115, KAZALD1, LCOR,
ADRA2C, NDUFS2, AFDN, PGM1, SEMA3G, SEMA6C, SSTR3, RSPH6A, BEST4, COL11A2, ILRUN, MB, ZNF668, TAF1, SH3PXD2A, NDUFV2, HAS2, ELP3, PIN4, YBX3, HADHA, H4C7, MMRN1, TERT, CCDC134,
COL8A1, ONECUT2, CROCC, FHL1, ALPK3, SLC25A4, SORBS3, CIMAP2, KRI1, GCM2, ZNF426, OR1D2, CS, PTENP1, CEP295, PLEKHJ1, USF2, MYOD1, ZNF780B, IGLV4-3, SLC16A7, TAS2R10, MYH8, FAAP24, C1QL1,
MTOR, TMPRSS4, ALDOA, PIK3R4, CLK3, H2AC17, ATP5PD, BAG3, PIWIL2, PFKFB4, TNK1, ARK2N, MEOX1, HMGXB3, RAB3IL1, FEZ2, SCN1B, CMA1, EVI5, PPP1R3C, PWAR5, P2RY1, ZNF174, PADI1, TMA16,
DENND5B, GFER, KIF1C, LOC100294145, RGS6, NOL6, PRLR, SDHAF1, APOL1, PCDHB17P, UBE2D4, POU3F1, BRCC3, SLC28A1, PELP1, TEX12, B4GALT4, DNAJC5G, BPESC1, RAG2, PRDM9, FKBP3, ATP5PO, SH2D4A, ZRSR2,
EIF4G1, ADARB2, DMP1, MKNK2, ZNF322P1, MUC3A, MAGIX, ASIC4, ACTA1, KPNA6, REM1, PAFAH1B2, SEMA3E, ERO1A, HOXD13, PDLIM5, TCP11L1, ABCA11P, TRMT61A, ZNF260, SVIL, IRF2BP1, SIRT2, YAF2, CHRNA1,
PDGFB, BRWD1, NIPAL3, RAB27B, ARL14, FKBP5, CGGBP1, CORT, ABITRAM, PRR14, SNTA1, PIK3C2G, ZNF223, ZFP64, MMP25, PRRX2, HABP4, PKD1L1-AS1, STAC3, HS3ST3A1, NOP2, COX7A1, STEEP1, KRT35, DDX42,
KPRP, NIPAL2, LIMD1, ZNF549, ZSCAN12, CSF1, SMAD9, HOXA2, WDR73, LOC389906, PFKM, SMIM14, UBIAD1, MATN3, NHERF2, MED25, JRK, SDHAP1, PTPRU, VAC14, COQ9, SMG1, AVPR2, XRCC4, COX6B1,
DLGAP1, HNRNPUL2, ZNF440, SNX29P2, CSN2, TRGV5, NDUFB11, NDUFB1, MAB21L4, INVS, TEF, MTMR10, CTNNA3, GAMT, CSNK1E, TCP10L3, ARSD, RAD23A, MACROD1, PMS2P4, CHMP1B, POPDC3, ZPR1P1, CA3, TYR,
CKMT2, NCR1, XIRP1, DRC11, KLK2, FBXO40, TCL6, CCL17, ALOXE3, UGT2B17, HSPB7, DNAJC28, NTSR1, ASIP, NMRK2, MYOZ2, MYOZ3, POPDC2, GRM2, SGCA, ANK1, NR4A3, MYL2, MYL3, CHRNB1,
CAND2, KIR3DS1, KRT76, PP14571, S100A1, MTA2, MYOM2, FABP3, NME6, NRAP, PPP1R1A, SYNPO2L, OR2B6, GFRA4, PGAM2, GPR4, RS1, E2F4, IL12RB2, AMHR2, PTP4A3, FGGY, FAM186A, SYT12, SRPK3,
SMPX, TNNC1, FYCO1, RORC, PAGE1, H3C1, MINAR1, SLC1A7, MYCN, ALPG, ZNF268, SCGB2A2, MN1, RPE65, RGR, SYDE1, MYNN, CCR3, PRDM1, CASQ2, SGCG, ZNF385D, PSMC1, KLK14, DLX2,
SRD5A2, ASB8, GDF3, TEX41, ZFX, KCNQ1DN, LOXL3, MAPK4, XDH, H3C12, MTERF1, SMAD6, TAF1B, C1GALT1, LYSMD1, SUZ12P1, NRG2, CYP2C8, HRC, DSC1, DOK4, GAN, ATP5F1C, HFE, TARS2,
CEP290, ZBTB16, ACVR2A, PLAAT2, DHX32, NLRX1, PITX3, NDUFB10, SLCO1A2, ETV7, INGX, DDX49, ZNF667, SLC22A13, FOXJ2, POU2F3, NACA2, TMEM209, AK1, BMP3, LSM3, DNAJB12, NAG18, CPSF7, HEXA-AS1,
MEF2D, INTS7, OR2H2, FGF21, UBAP2L, MMACHC, GRPR, DRC3, BAZ1B, POLDIP3, CRYBB2P1, TDRD3, SYNM, LINC02249, NRF1, KAT8, IGHG1, LATS1, KRTAP1-3, EHMT1, PRAMEF12, MAGEB2, FAM149B1, THAP4, B4GALT7,
GPR85, MYLK3, SLC17A4, SOCS3, FCN2, C17orf75, MCC, INTS1, PITX2, ZNF551, PPP6R3, EPB41L4A, CIZ1, GTF2A1, GNRHR, GSK3A, VENTXP1, SRRM2, ASB2, MTMR7, SHOX2, MGAT4C, SZRD1, GNAT1, MDH2,
LRRC2, HMX1, GATC, HCFC1R1, HHLA2, SYN3, TRPC4AP, MYH4, C22orf46P, PDE6C, PRO2964, CPNE7, SULT1B1, SLC35F5, PRDM10, NOTCH4, COX7B, UPK3A, SNTG2, POLE, TNIP3, TMIGD1, OCSTAMP, KERA, ACVR1B,
FGF23, ZMYM2, PPP4R4, DNAJA4, NAAA, KCNQ4, DUSP3, CFAP410, RAI1, CEP250, LILRB3, EDDM3A, AVPR1B, SDHA, TEX13B, MATN4, SRD5A3, CLASRP, IL20RA, CHRNA10, SUV39H2, PNPLA2, RAB3GAP2, RPL23AP7, PSMB6,
FOXO3, CUL5, HAUS6, THOC1, CNKSR1, AP4E1, SEMA3D, NRDC, HIF1AN, PEX3, TNP2, LOC644450, LOC202181, PBOV1, HOXC13, HAX1, EEA1, STAM2, POU4F3, NEU2, RPP30, PQBP1, RLN2, XRCC1, SP3P,
POU3F2, TRAP1, PDE5A, GLP1R, TEAD1, GPATCH2L, GRIA3, ST20, AZI2, TRPM8, DMWD, ATRN, SPATA2L, DCAKD, CYP3A43, UQCR11, UQCR10, MSTN, ANKRD36BP2, STARD8, CSN1S1, LARGE1, NR2E3, HK2, TRO,
RAB40AL, COX5B, ZNF814, NEUROG2, BLZF1, GAPDH, HTR7P1, THAP9, KITLG, PCSK7, ATP1B4, SCN10A, ARHGEF26, YARS2, SLC6A2, FXYD1, RDH14, TMPRSS15, NECAB3, TMCC1, PYY2, PSMD5, TAF13, TMEM214, MXD3,
IL36RN, RPGR, RBMS2, PNPO, ATP11A, PPP2R5D, ADAMTS2, GDPD2, DLX4, WNT11, TFIP11, ABCC5, SIM1, FH, SUSD5, SLC22A1, MAP7D3, ADRA1A, ZNF208, RNF123, GDF9, ZNF623, TIMM8B, LILRP2, ARTN,
HTR6, GTF2F2, MAP9, HDAC6, ZNF629, DGCR11, CD82, PCDH12, FUT7, STEAP4, TTC21B, TRMT9B, STK3, ECH1, PAM16, MYH3, PHEX, NANOG, PDLIM7, TAS2R1, FLG, GYS1, OR2J3, LLGL1, HGH1,
RENBP, ZMYM6, H2AC15, GOSR2, NCR2, FBXO42, PDE4D, GRB7, KIR2DL3, MYH6, MDM4, MED31, RBM41, CSRP3, SCN2B, RBM34, OPRM1, TDRD1, LILRB4, E2F2, CCDC33, MYL5, NAA11, CPN1, PSG4,
LRP2, C8A, KLK8, CCL16, TGM3, SLC19A2, DGKI, TREML2, TGFB2, ADH1A, KCNJ1, SLC6A3, P2RY2, RBMS3, CLDN17, ACSM5, P2RX2, MYO15A, POU5F1B, SPRR2B, BMX, PON1, SLC22A8, VNN3P, FMO1,
GPD1L, NXPH4, FGF4, RASA3, APOBEC1, ZNF556, DUSP10, FRMD8, METTL2B, L3MBTL1, GPR27, SIX3, CLEC4M, PEAK1, ST8SIA3, SBSPON, FSTL4, DDIT4L, CRYBB1, RHO, ADAM3A, EGF, IL36A, CPN2, APOA4,
TMSB15B, NEU3, ATP5F1D, ARMH3, IBSP, TP53I11, WASL, WDR25, SMARCC2, TAS2R9, KIR2DL2, TMSB4Y, PRSS53, ERC2-IT1, B3GALT1, ACADVL, MAGEB3, H1-5, DENND6B, KCNA6, PPP2R3A, TOPORS, SPAG11B, IL1A, TMEM156,
RANBP17, PLCH1, OSGIN2, MDM2, EXOG, MGAT5, FAM224A, RARB, ZNF257, RINT1, HESX1, NPHS2, PATJ, ZNF384, NMUR1, COMMD3, GPR157, SSX1, ADRB1, TGM1, TAF15, VAMP4, TBKBP1, PRSS12, OR4D5,
PLAA, KIR2DS1, CIITA, ZNF614, CLIC5, MIA2, SPAG8, DOHH, PITPNM1, FBRS, BLOC1S1, MID1, SNED1, APOC4, SETD2, IPO4, GFRA1, H3C2, UQCRQ, ANP32A-IT1, ACADS, MAP3K20, ZFPL1, BNIP2, GPR3,
MID2, HAB1, CNTN5, PTTG2, PRLH, CYP4F11, GUCA2A, MMP8, UTP14A, HOXB3, CZIB, SKI, PRDM13, PCDHGB5, GIPC1, RNF25, GKN1, MOS, LMAN1, ZMYM5, ZNF225, MYL10, IDH3G, LRRC39, VHL,
RNF2, RFPL1, GRM7, UQCRC1, DLX6, LPAR4, SLC12A1, KLHL24, PRB1, ZNF407, CHST4, UBTF, EIF5B, RAPGEF3, DAPK3, CCAR2, PF4V1, ACACB, KIAA0408, USP27X, BTC, PCDHB12, PKD2L2, IFRD2, MYCT1,
MEOX2, C22orf31, GABARAPL3, HCG4B, ZNF669, MMP16, TMF1, CIAO3, SLC52A1, TBX5, RAD21L1, HLCS, MUC8, CCDC30, SRCAP, RNLS, TAF9B, SLC26A1, C3orf52, FGF20, DRC4, ZBTB3, IGHV5-78, TRG, TRPC4,
ANGPTL3, LOC57399, SLC5A2, LOC729164, IFIH1, CXCL11, FOXL2, BTN2A3P, MYO7A, INO80B, LIN37, TBCCD1, FREM3, CASKIN2, DDX53, RNF186, BCAT2, ARHGEF28, TUBA4B, NUBP2, GRIP2, CACNA1D, TXLNGY, MAGOH2P, UNC45A,
MAP3K1, CEACAM8, SBNO2, EEF1G, GP1BA, FMO6P, SNTB1, ITGA7, PCNX4, TBX1, LOC51145, CHRNB2, OR2F1, CYP24A1, ZNF574, CDK12, GAGE1, RASAL2, MBIP, TOX4, SOX14, HCRTR2, DPPA4, LRP6, KIAA1661,
GIP, GOLGA2, PSG11, ATXN3, FBXW10B, ADAM6, NDST4, TRPC6, HS6ST2, LPA, ARHGAP5-AS1, ABCD1, THRAP3, HSPB6, PYY, PLD2, IMPG2, KIAA0087, IL17A, CEACAM4, NKRF, CFAP68, EXOC6B, CCDC181, ZFP2,
ASMTL-AS1, TEX10, NDUFA12, PTHLH, SNX13, KLHL9, TLK1, H2AC18, SFSWAP, CRYGC, MTNR1A, LRAT, BMP10, SLC12A4, MRPL28, CAV3, HUWE1, ARVCF, OR10H1, MAGEC3, NPPA, CCZ1, MLANA, AFDN-DT, RANBP3,
HIGD2A, BZW2, TET3, PLA2R1, THBD, MPHOSPH10, NABP2, EPHB4, SEMG2, ZNF35, PADI3, HTR3B, KLRA1P, PAK1IP1, ARIH2, ATXN2L, SLC7A8, MRPS18C, SLC13A1, WNT6, ACOXL, FBXO4, MADCAM1, ERC1, POLL,
MRPS11, ZNF506, MKS1, NAA10, ASB4, BCAP29, KIR2DL5A, OGFOD2, ARR3, C1orf159, FERRY3, CTSG, HSPB3, ALOX15B, DNAJB5, PDE6G, POP1, OR7A5, ATP7A, PRSS1, PDYN, ENOX2, PNLIP, LTK, SLC35F6,
CILK1, KRT20, VPS4A, RASSF8, CTRC, MLXIPL, ZSWIM8, SRR, TAPT1, SLC10A2, FZD3, MSH3, PRKAG1, MLN, IDH2, CCDC198, TNNT2, AGL, GRWD1, DNAJC22, ADAMTS8, LMO7, TOLLIP, MAFK, KCNJ13,
INSRR, KRT12, XYLB, KLF7, WDR87, AFTPH, ZNF682, COMP, TAF1A, PPP4R2, SPEF1, SNRNP70, CSPG4, OR7A17, KCNK2, GCFC2, CYP2E1, KRTAP9-9, USP5, ASH1L, ZNF345, URM1, BNC1, AFAP1, IGFALS,
ZNF235, AIRE, IL1RAPL2, TUB, SRY, HNF4A, ZBTB10, PLA2G2E, SYCE1L, PCDHGA11, MAP3K8, NDUFAF5, ZNF749, FCF1, PIGR, KRTAP4-7, DHRS12, SCUBE2, CDH9, MAGEB4, MAGEA11, SNORA21, KHDRBS2, OR7A10, ZBTB33,
GPALPP1, CLCN7, FAM174C, ACOT11, CCNT2, GREB1, KRT4, UGP2, ITIH4, SIX1, TMUB2, CALCR, ZNF37BP, NDUFA3, ECE1, PPT2, PIK3CG, ALKBH4, KLHL4, JAK3, STYXL1, CYP2A7P1, IGF2-AS, TUSC2, SLC15A1,
SP1, CLDN14, KRTAP2-4, ITGB8, HPSE2, PACRG, MED14, IL18, CCDC25, KCNN1, FOXL1, RBMX2, PRKG2, KIF13A, DMC1, MT1X, RRP8, CLUH, ZDHHC24, NPPB, PARD6B, JSRP1, DDX60, DNMBP, MR1,
NR2C2, HDX, ITGA2B, LOC100287387, RAB33B, SIX2, NR2C1, UBE2D1, GRIK1, CA5A, G0S2, AFF3, MASP2, VDAC3, ITPR2, LIFR, ADGRD2, FOLR3, ZNF155, SDHD, DCAF6, SDHAF3, SESN1, UNKL, SNAI1,
CRYGD, NOX1, TRPA1, HS3ST3B1, SCARF1, FXR2, PCYT1B, GYS2, CEACAM7, KCNH6, FMO4, PCDHA2, CCL23, RPS14P3, ZFP69B, ADAM7, NDUFAB1, CYP2D6, IHH, SNX19, EGLN3, WDR5B, MOSPD3, ETAA1, OR10H2,
OGFR, SUCLG1, DTX3, COX5A, ZNF444, FOXA2, PRKAG2, FLJ21369, FLT3LG, FAF2, ARHGAP11A, UQCRB, CCDC102B, CDADC1, TAOK2, LRRC19, CRCP, TSLIG2, ZNF93, CDH8, MDFI, MORN1, H2AC11, PHAF1, NPLOC4,
SEMA6A, CALML3, PLA2G1B, IL3RA, S100A3, UPK1B, HNRNPA3P1, PAPOLB, CLUL1, NOP56, CDH15, BCL2L10, RNPEPL1, SPOCD1, ZNF234, SMARCD1, DEPTOR, LOC100287590, NABP1, SERGEF, KRTAP1-1, MIIP, KCNG1, DSC2, HSD3B2,
DRC8, DAXX, ATP5ME, PEX12, CRYBA1, KLHL29, CHIA, PACC1, AMN, ZNF132, PPARGC1A, GRIK4, BCR, TNFRSF11B, ACADSB, AGBL3, MICOS10P1, ADAM20, ADCYAP1R1, CDR1, SCN11A, TECTA, CNMD, PI4KB, ZNF518A,
BRCA2, FUT6, AZGP1P1, SPINK4, ARAF, ACD, ZKSCAN3, HOXD3, ZNF43, QSER1, BMP1, PPARA, CFAP44, ZNF253, TLX1, PPIL6, OR7E87P, EPHB3, PRR34, H2BC11, INSIG2, GPD1, C3orf36, EMILIN2, C2CD2L,
OR10H3, HTR4, NEDD4, KLRC3, SPANXC, CUBN, DBT, HYAL4, CCDC15, TRIM17, API5, PDE4B, ZNF157, CARM1, H6PD, GLI3, EML2, DBF4B, C12orf43, CACTIN, ANKRD28, MIER2, PAX8, IMPG1, ITGB3,
CPED1, ANXA9, CCR6, CASP5, GCNT4, CHIT1, RNGTT, PCDHGB6, MILR1, H4C1, GRM8, PNLIPRP2, CBLL1, CYP2W1, VGLL1, UTS2, ZC3H7B, LLPH, SLC18A3, NUDT7, ACIN1, WDHD1, PLA2G5, PIPOX, LBX1,
SNAPC2, RIC3, LIPF, MMP20, NAT1, IGLL1, CCL11, EYA1, CWH43, DCAF1, SLC29A2, CRYBB2, HCRT, RBP3, RXRG, SLC44A4, CELA3B, RANBP10, FER, PADI4, EPB41, SCEL, ASMT, TSHZ2, CASS4,
ODAM, MARCHF4, TRIM62, CD8B, MTTP, GPR171, NCAPH2, ERF, HNF1B, GSTZ1, EHHADH, ZNF33B, SNAPC3, ANGPT2, EVX1, POF1B, KLK3, LAIR2, RERE, PRG4, CYP11B1, ZNF75D, NIT1, RING1, ADCY10,
FNDC8, H19, ZNF350, IL1RAP, TUT4, ERAP1, SAA4, HAVCR1, ICOS, SAMD9, SLC39A9, PCGF1, SIRT4, USP10, RABEP1, CYP2A13, SCAND2P, ZNF189, BAGE, YEATS4, RUNX1, NDUFAF7, TXNRD2, ARFIP2, WT1-AS,
LY6G6D, GDF5, LCE2B, MSANTD3, NPRL2, CD96, POU3F4, NOCT, ARFRP1, NBEAL1, PHOX2A, FURIN, IFT74, B9D1, ELOC, DIAPH1, SLC39A1, BCKDHB, SIRT5, IAPP, PLEC, MGAT4A, RUNX2, F2RL2, PRKACA,
ZNF81, GHRHR, CPTP, DSCAM, ST3GAL4, MFSD6, CPS1-IT1, NOL3, HUS1, LRRC8E, SHQ1, LILRA4, MYEF2, KLK10, SORCS3, GDAP1, CCDC121, ATP2B3, AKR1C4, H2AC25, RIF1, RPTN, TBX6, LOC342443, CNGB1,
CRYGB, MS4A2, OR1A2, FBXL7, LIF, XRCC2, IQSEC2, IFT54, EEF1AKMT2, LOC100507630, MRPL33, GABRG3, GPR75, NUBPL, TBX21
